microRNA set: GO0005859 muscle myosin complex
Species: Mus musculus
Database: miEAA, miRWalk GO mature

microRNAs (1):
- mmu-miR-1a-3p
